# positive regulation of transcription of nucleolar large rRNA by RNA polymerase I

Organism: Canis lupus familiaris
Source: Gene Ontology annotations
Aspect: biological process
Evidence codes: IBA biological aspect of ancestor; IEA electronic annotation

Any process that activates or increases the frequency, rate or extent of transcription of nuclear large rRNA mediated by RNA polymerase I.

Genes annotated directly (1):
- PWP1 (PWP1 homolog, endonuclein): involved in, IBA; IEA

Genes annotated directly: involved in, IEA (6):
SMARCB1, MTOR, IPPK, MARS1, NUCLEOLIN, NOL11

Identifier: GO:1901838
Synonyms: activation of transcription of nuclear rRNA large Pol I transcript; positive regulation of transcription of nuclear large rRNA transcript from RNA polymerase I promoter; positive regulation of transcription of nuclear rRNA large Pol I transcript; up regulation of transcription of nuclear large rRNA transcript from RNA polymerase I promoter; up regulation of transcription of nuclear rRNA large Pol I transcript; up-regulation of transcription of nuclear large rRNA transcript from RNA polymerase I promoter
Parent terms: is a positive regulation of transcription by RNA polymerase I; is a regulation of transcription of nucleolar large rRNA by RNA polymerase I
Regulates: positively regulates nucleolar large rRNA transcription by RNA polymerase I
